# ZNF347 (zinc finger protein 347)

Organism: Homo sapiens
Source: ChEA3, ARCHS4 co-expression library
Content: the 300 genes whose expression follows the factor's most closely across public RNA-seq samples

Co-expressed genes (300):
EIF1P4, SYTL1, CIAPIN1P, KLRD1, ATP5PDP1, BORCS8, WTIP, CA5A, MTRF1, ZBTB8B, FAM221A, ZNF793, UBR2, TMEM120B, ZNF506, WDPCP, CCDC122, TMEM212, MRPL53, NPFFR1, SLC35E3, ZFR2, ZNF556, KIR3DX1, TERB2,
GEMIN6, TSLIG3C, GATAD1, RPS6KA5, HERC2P8, HERC2P5, PCDHB1, B9D2, MCF2L2, ZNF891, ZNF713, TCF23, HNRNPA1P54, AP4S1, PKD1L2, MPV17L, ZBTB8A, GADL1, ADAMTSL3, TLCD2, ACOT11, CYSLTR1, CFAP69, ZNF774, LRRC63,
SHISA9, CCDC125, OLA1P3, ORC4, F2RL3, HOXB13, TRIM72, HTN1, ZNF26, ACBD7, FAM228B, FSIP2, ZNF850, ASB3, PCDHA4, MORN3, ZNF554, MYLK3, LRRC57, PDCD6IPP2, FRK, TRIM73, INTU, ZNF445, TTC7B,
RPAP2, ZNF665, SPIRE2, NEDD4, NMNAT1, RILPL1, HELB, SPATA6L, ASTN2, CNKSR3, GRAMD1B, SULT1B1, TCEANC2, ODF2L, GTF2IRD2, OR7D2, C5AR2, HCAR1, REXO1L1P, KCNJ5, ZNF70, EIF3J, NAV3, MIPOL1, ZNF716,
TMEM192, CLN5, ZNF235, INO80C, PGBD4, OPA3, METTL21A, ZNF383, XKR9, TOGARAM2, BCAS4, TMEM266, TERB1, SCAND2P, SLC9A4, KIAA1328, C10orf143, PPP5D1P, SH2D3A, AKR1B15, CNR2, ABCA9, GNRHR2, MGAT4C, XPNPEP3,
USP8, MRPS17P1, ZNF431, KIF6, FOXL2NB, GALR1, CFAP54, EFCAB12, ADGRF1, CATSPERG, TMEM182, CIBAR1P2, RBM22P2, ZNF382, ADGRD2, ZNF562, MOGAT3, TCAF2, C2CD3, PDE4C, ZNF320, AGBL1, PPIAL4G, NUGGC, P2RX5-TAX1BP3,
CYB5R5, U2AF2, SLC25A16, EVL, TMEM213, MTND3P3, TSPAN10, HINFP, DAND5, ZNF670-ZNF695, DMAC2L, ZNF37BP, ELOCP4, NMTRS-TGA3-1, IGHD1-1, IGHD1-14, IGHD1-20, IGHD1-26, IGHD1-7, IGHD1OR15-1A, IGHD1OR15-1B, IGHD2-21, IGHD4-11, IGHD4-17, IGHD4-23,
IGHD4-4, IGHD4OR15-4A, IGHD4OR15-4B, IGHD5-12, IGHD5-18, IGHD5-24, IGHD5-5, IGHD5OR15-5A, IGHD5OR15-5B, IGHD6-13, IGHD6-19, IGHD6-25, IGHD6-6, IGHD7-27, IGHVIII-22-2, TRBD1, TRDD1, TRDD2, TRDD3, TRIM60P10Y, GDPGP1, FAM227A, RNFT2, IGHD3OR15-3A, IGHD3OR15-3B,
ELOCP13, TSPY21P, KRTAP5-14P, MTO1, ZNF8, ZNF674, PDZD7, YWHAEP2, TSPY16P, PCDHGA6, SCLY, ATP1A4, SHOX, UBE2D4, ABCC9, GANAB, HYKK, LRRC37A, APH1A, AGO3, ZNF557, ADAM32, TMEM116, PDE11A, IGHD2OR15-2A,
IGHD2OR15-2B, ELOCP9, ZNF785, SLC27A5, SLC25A45, SLC14A2, ASPA, SZRD1, OPHN1, AP1M1, MAS1, ZBTB25, WFDC1, IZUMO2, KCNE4, ZNF829, CDY8P, CCDC169, POLR2J3, SMARCAL1, MTND3P20, GABPB2, ZNF471, RASEF, HLA-V,
ATP5MGL, ZC3H8, GTF2IP7, PSPN, RDH13, OPRD1, ATP9B, GRAMD4P3, CA5B, CCDC30, KCNV1, IGFL4, FUT1, MTFMT, ISY1-RAB43, CCNB3P1, LRRC74B, EPB41L4A, TRAF7, EYS, IDO2, ZNF264, SLC38A6, NEK5, FAM124A,
CFAP92, NMT2, KIAA2012, FRMPD1, CDH8, UPF1, SPACA6, SLC52A1, DCAF16, WHAMMP3, ZKSCAN3, ADGRE2, NDUFV3, ALG14, RAB1B, ZNF490, ATXN7L3, SFT2D2, TMEM105, ZNF419, GK5, LRRC59, LHFPL5, RAB35, GSTO2
